Gene class: Neurogenesis
Species: Homo sapiens
Database: Human Protein Atlas

Genes (287):
SEMA3D, SLIT1, NUMB, SSNA1, CNTF, EPHB2, RITA1, TBCB, DACT1, SEMA5A, SPAST, NDEL1, ATCAY, ROBO2, CCDC88A, ARID1B, SMARCE1, SEMA4G, CDC20, PPP1R9A, GPER1, RAPGEF1, FOXN4, GSK3A, SHANK1,
CHL1, RBM45, RASSF10, N4BP3, SEMA6B, ASCL1, PAFAH1B1, SEMA3E, SDC2, DIP2B, SMARCB1, ANAPC2, SMN2, SMARCD3, NEUROD6, CTNNB1, PRKD1, NRP1, INSC, NEUROD4, DISC1, DLL4, EFNA5, PLXNB3, DIP2A,
CHODL, ISLR2, CHAC1, AMIGO1, ATOH1, EFNB3, CAMK2G, NDRG2, EFNB1, PAX5, DCLK1, ADGRB1, EPHA7, TCF4, PRDM8, GLIS2, ROBO1, SIM1, CYFIP1, AKT1, CAMK2B, ARX, POU3F3, LBX1, GPSM1,
VIT, MYT1L, ERCC6, EPHB3, ATOH7, FRMD7, KIF2A, ARHGEF7, GAS7, EPHA4, NTNG1, TMEM41B, MDGA1, INSM1, ARHGEF2, BEX1, ZIC3, PAX3, ROBO3, TUBB2B, SARM1, NDE1, ULK2, CDK5, SMARCA2,
CAMK1, RAP1A, L1CAM, SRGAP2C, LHX1, CPLX2, ELP3, TRAPPC6B, FEZF1, ZIC5, FEV, BRSK2, NEUROD1, MAGI2, NEXMIF, SMN1, MEF2D, DSCAM, ECT2, AMBRA1, OTP, BRSK1, DSCAML1, METRN, NOVA2,
MYT1, ZC3H12A, LRP2, PTEN, SEMA6A, NTNG2, RUFY3, SPRY3, SMARCC2, PPP1R9B, DPF3, ASCL2, NEUROG2, PHACTR4, NRBP2, FZD3, NELL2, C3orf70, PLAA, AKNA, DCX, ZIC1, SEMA3A, MEF2A, DBN1,
SMARCD1, SOX11, CSPG5, TOX, SEMA6C, NAV1, TCF3, UNCX, PHF10, ACTL6B, NPAS4, EPHA8, NTN5, NGEF, OPHN1, CYB5D2, NTRK2, SERPINE2, GSK3B, RTN4, NTRK3, IGSF9, ADGRG1, FGF13, SEMA3C,
ZHX2, GLDN, GAP43, SIRT2, EPHA5, BEND6, RTN4IP1, ZNF365, NEUROG3, ZMYND8, SRGAP2B, NES, BHLHE22, SEMA4B, NUMBL, NEDD4, FEZF2, SEMA4C, SEMA7A, IGSF9B, GPM6A, CHRDL1, HMX3, HMX2, NGFR,
ZBTB45, CRX, BRINP1, TTLL7, SEMA5B, RFNG, STMN1, HES5, LHX6, SEMA6D, EPHB1, VXN, GPM6B, NRP2, BICDL1, DEAF1, EFNB2, TUNAR, BTBD3, FBXO45, NME1, NAP1L1, DCDC2, FBXL17, TRNP1,
TNIK, PTF1A, KIAA0319, MEF2C, DOCK7, SIM2, SRGAP2, INA, SETX, NTRK1, ADCYAP1, NEUROD2, NOVA1, TMEM14B, TSKU, NEUROG1, CHN1, KDM7A, SMARCA4, ZSWIM6, GDPD5, CHD5, DNAAF4, IMPACT, DAB1,
SEMA4A, ZIC2, KIFBP, DYNLT1, ABI2, KIDINS220, SEMA4F, DPF1, NDNF, FMR1, POU3F2, HES4, ITGA8, SEMA4D, WDR62, CIT, TCF12, RNF112, NPTN, ELAVL3, CCNYL1, RAPGEF2, ZNF488, DPYSL2, CAMK1D,
SLIT2, CDC42, ZNF423, ATOH8, SMARCC1, ARF6, C21orf91, ARID1A, EIF2AK4, ACTL6A, SLIT3, ZEB1
